Gene list: TG(22:2(13Z,16Z)/20:3n6/20:5(5Z,8Z,11Z,14Z,17Z))
Species: Homo sapiens
Database: Harmonizome dataset HMDB Metabolites of Enzymes
Link: http://www.hmdb.ca/metabolites/HMDB54527
Set type: metabolite
Association: protein-metabolite associations by manual literature curation
Measurement: association by literature curation

Genes (34):
APOA1 APOA4 APOA5 APOB APOC3 APOE CD36 CEL CES1 CETP CPT1A CPT1B CPT2 DGAT1 DGAT2 LIPA LIPC LIPE LIPF LIPG LPL MGLL MOGAT1 MOGAT2 MOGAT3
MTTP P4HB PLB1 PNLIP PNLIPRP1 PNLIPRP2 PNPLA3 PNPLA4 SLC27A1
